Transcription factor: ZNF574 (zinc finger protein 574)
Species: Homo sapiens
Database: ChEA3 tissue library, prostate
Content: genes co-expressed with the factor in samples of this tissue

Co-expressed genes (300):
GSK3A, MED15, FLII, CARM1, RHOG, DCAF15, EIF3C, PROSER2, HMGA1, PHF19, ACTN4, CLPTM1, AMOTL2, HGS, EIF6, LY6K, ACD, NIBAN2, RAB34, TUBB6, SMYD5, VAC14, INF2, SLC75A1, RGS19,
DHX37, SEMA4B, C11orf68, DMAC2, FBXL12, RAVER1, RUSC2, HPCAL1, REXO1, CAVIN1, STRN4, PRDM13, BCL9L, NCLN, AGPAT2, ADCY3, TRIM47, MAPK7, TRAF7, TOR4A, ACTB, TAP2, CHMP1A, PLIN3, CTDNEP1,
EHD4, GTF3C5, DBNDD2, NRM, POLRMT, RAB11FIP5, PXN, NOL6, GIPC1, ACTG1, ATXN2L, LLGL1, NOB1, RBM42, CIZ1, ZYX, CDC42EP1, SLC10A3, NOC4L, TNFRSF1A, G6PD, SLC39A1, NUP188, PPARD, RP11-5P18.10,
MISP, ZNF219, RTN4R, SLC16A5, RHOF, HNRNPUL1, SHKBP1, EDC4, NELFB, GIT1, TESK1, SMARCD1, RUVBL2, FJX1, ENTREP3, PPAN-P2RY11, DPP9, PLCD3, RPAP1, ADRM1, NAGS, TJP2, DEDD2, CARD19, CNN2,
CCDC97, EFHD2, TCF3, TRIP6, VAT1, ELF4, GPC1, TICAM1, SETD1A, TPD52L2, DAGLB, MLNR, TRNP1, EIF5A, TMEM184B, PVR, KRT8P18, PPP5C, MST1R, DDX56, CMIP, GPS2, DHX34, RIC8A, RAB11B,
EPHA2, PPP1R26, C19orf33, RPS6KA4, TMEM256-PLSCR3, TOMM40, LASP1, TNFAIP1, TSPAN4, ABHD15, SCAMP2, PPRC1, RCE1, PKM, FOXE1, NECTIN1, TFE3, SYDE1, RELA, E2F4, TOX2, TNIP2, PAK6, DUS3L, MAP1S,
SLC4A2, FZD2, DCTN1, ANKRD33B, AXIN1, PPP6R1, KRT7, CAD, KRT8P32, ITPR3, VPS18, PPP1R18, CH507-9B2.5, AIFM2, SSH3, MT1E, ZNF488, RBM14, KRT8, AMFR, PFN1, INPP5E, SLC27A4, ALDOA, BAG6,
WDR18, WDR1, LY6E, POLG, SH3GL1, PEPD, RIN1, MAF1, PCIF1, AXL, FOXK2, PFKP, NAB2, ERF, SHC1, TRAF2, PLAAT1, ARMC7, ATXN7L3, IKBKG, TUBGCP2, SMOX, TUBB4B, XXBAC-B444P24.10, ERCC2,
LMF2, MGLL, PTBP1, CAPNS1, BCAR1, TTC7A, TMEM259, ZC3H3, MTCL1, FBXL19, ACTG1P11, ACTG1P2, ZNF628, SNRPA, LAPTM4B, GALNT14, KLF16, CAPN1, SPINDOC, MOGS, MRPL43, HSPBP1, PATL1, PPP4C, LRFN4,
CDCA4, LMNB2, CACTIN, SF3B4, RARG, MROH6, DEF8, LHX1, MARVELD1, DHX38, TUBA1C, SHISA7, MYEOV, AJUBA, ZNF319, KIRREL2, KRT18, EZR, CPNE2, CTBP2P4, KRT18P48, THAP11, FAM167A, FZR1, PSMF1,
TEX261, CDKN2A, MGAT4B, UBASH3B, IPO4, ACTG1P15, PLCB3, BCL2L1, BID, GRWD1, OSGIN1, MCM5, LRFN3, WNT7B, NXN, RRP1B, RNF126, HIC2, FSCN1, CPNE1, NKX2-8, ST6GALNAC4, TBL3, FXYD5, CHRNB1,
COTL1, NELFA, GNAI2, DAPK3, YJU2, MED25, BYSL, CD151, RARA, RAB35, TRIP10, SH3KBP1, XAB2, RFNG, RP11-152F13.10, FGFR4, B4GALNT1, CTC-505O3.1, CTC-360G5.8, CDC25B, AGPAT1, AC007325.2, MARCHF4, DMKN, CTB-102L5.4
